Disease: Drug-Induced Stevens Johnson Syndrome
Species: Homo sapiens
Database: DisGeNET, all sources
UMLS: C1274933
Class: Disease or Syndrome

Score 0.3 or more (29):
HLA-B IFNG PARP1 ALB CAV1 CSF3 CTNNB1 EP300 HLA-A HLA-C IFNA2 MIF NEDD4 NOS2 NUCB1 PML PSMC5 PTGER3 PTGIS RB1 VCP CUL4A CUL1 ELMO1 RBX1
CELF2 COPS5 FBXO6 DERL1

Score 0.1 to 0.3 (1):
- NFKBIZ (NFKB inhibitor zeta)

Score below 0.1, mostly text-mined (1):
HMGB1
